Organism: Dictyostelium discoideum
Source: Gene Ontology annotations
Aspect: biological process
Evidence codes: IBA biological aspect of ancestor

Genes annotated directly (1):
- DDB_G0276779 (WD40 repeat-containing protein): involved in, IBA

GO term: microtubule bundle formation
A process that results in a parallel arrangement of microtubules.
Identifier: GO:0001578
Synonyms: microtubule bundling
Parent terms: is a microtubule cytoskeleton organization
